Disease: generalized severe epidermolysis bullosa simplex 1A
Species: Mus musculus
Database: Rat Genome Database disease ontology annotations
Description: An epidermolysis bullosa simplex characterized by generalized non-scarring skin blistering that often occurs in clusters, progressive hyperkeratosis of the palms and soles, clumping of keratin filaments in basal epidermal cells and that has material basis in mutation in the Keratin 14 (KRT14) gene on chromosome 17q21 either the KRT5 or KRT14 genes. This is the most severe of the epidermolysis bullosa simplex types and may result in neonatal or infant lethality in some cases.
Identifier: DOID:0060735
Synonyms: EBS1A; EBS-DM; EBSDM; EBS-gen sev; epidermolysis bullosa herpetiformis Dowling-Meara; epidermolysis bullosa herpetiformis Dowling-Meara type
Parent terms: is a autosomal dominant disease; is a epidermolysis bullosa simplex
Evidence codes: IAGP association of genotype and phenotype; ISO sequence orthology

Genes annotated directly (5):
- Plec (plectin): ISO from ClinVar PMID:25741868
- Col7a1 (collagen, type VII, alpha 1): ISO from ClinVar PMID:15576681
- Krt5 (keratin 5): IAGP from MouseDO; ISO from ClinVar PMID:10354017
- Col17a1 (collagen, type XVII, alpha 1): ISO from ClinVar PMID:25741868
- Krt14 (keratin 14): IAGP from MouseDO; ISO from OMIM; ISO from ClinVar PMID:10583131
